Dermatofibroma
Homo sapiens, Enrichr library Rare Diseases GeneRIF ARCHS4 Predictions

Set type: genes associated with a disease
Resource: https://www.ncbi.nlm.nih.gov/gene/about-generif

Genes (200):
DAPK3, MSN, SPSB1, GNAI2, LTBP2, EVC, ANXA11, MRC2, SH3PXD2A, PDLIM7, PLOD3, MAPKAPK2, SEC61A1, GRN, IGF2R, CHPF2, SIRPA, WDR81, CEBPB, LAMP1, TOM1, EFEMP2, CDC42BPB, GNS, ECE1,
RRBP1, PHC2, FKBP10, SEPTIN9, RRAS, MVP, MINK1, LAMB2, TICAM1, LMF2, CTSZ, ERF, UPF1, PIEZO1, HDLBP, SH3BP5L, SUPT6H, LGALS1, PACSIN2, SKI, FSTL1, TNIP1, PXN, ZDHHC5, PIP5K1C,
RCN3, TAOK2, TNS3, EHD2, POFUT2, MARVELD1, ISY1-RAB43, LRP1, COL6A3, GANAB, PTPN23, ARHGEF2, CAPNS1, PLEKHM2, CNOT12, SLC4A2, PALM2AKAP2, EHBP1L1, RAPGEF1, HDAC7, ACTN1, TSPAN4, SBNO2, PFKFB3, COL12A1,
SPHK1, FURIN, FBN1, METRNL, ZYX, SHC1, PHRF1, MMP2, ADGRA2, NID1, TPM4, MGAT1, PCOLCE, TMBIM1, HEG1, SLC39A7, DENND5A, ACTN4, ITGB5, TTYH3, MYL9, FLNA, VASN, CAVIN1, SH3PXD2B,
LOXL2, CD151, FAM20C, TMEM127, MYH9, MOGS, NUCB1, ARHGAP31, CLCN7, ANKRD52, NDST1, COL16A1, SZRD1, KIRREL1, INF2, PPARD, MXRA8, PDGFRB, PPP1R18, TBC1D2B, EMILIN1, CHMP4B, SLC38A10, MYO1C, NIBAN2,
FOSL2, WDR1, BCL3, PXDN, NOTCH2, SNX9, TNFRSF1A, ZC3H7B, LRP10, MMP14, PLXNB2, PICALM, NAGLU, COL6A2, CIC, TLN1, CD248, MAN2B1, DNM2, MYO9B, ANXA6, PLOD1, COL6A1, ABCC1, TAGLN,
VIM, COL5A1, NCOR2, CRTAP, LAMC1, PLEKHO2, TFE3, SCARF2, SNX33, RAB5C, PNPLA6, SDF4, LMNA, ARAP1, SYDE1, ARHGEF11, PXDC1, KDM5C, RAB35, LASP1, CLIC4, MFGE8, NFE2L1, SLC39A13, SCAF1,
PPP1R12C, SELENON, CD81, ABCD1, ABL1, VASP, PRKACA, GAS6, INPPL1, CAPZB, PLXND1, FLII, SLC12A4, SORBS3, ZNF865, PDCD1LG2, TIMP2, GNB2, ENG, MYOF, ITGB1, OGFR, GRINA, TGOLN2, GAA
